# Driver genes in GBC

Organism: Homo sapiens
Source: IntOGen compendium of mutational cancer drivers

Drivers (10):
- AR (androgen receptor): activating, (9% of 22 samples, HARTWIG_WGS_GBC_2023)
- ARID1A (AT-rich interaction domain 1A): loss of function, (14% of 22 samples, HARTWIG_WGS_GBC_2023)
- ARID2 (AT-rich interaction domain 2): loss of function, (9% of 22 samples, HARTWIG_WGS_GBC_2023)
- KDM5A (lysine demethylase 5A): activating, (9% of 22 samples, HARTWIG_WGS_GBC_2023)
- KDM6A (lysine demethylase 6A): loss of function, (9% of 22 samples, HARTWIG_WGS_GBC_2023)
- KMT2C (lysine methyltransferase 2C): loss of function, (9% of 22 samples, HARTWIG_WGS_GBC_2023)
- PBRM1 (polybromo 1): loss of function, (9% of 22 samples, HARTWIG_WGS_GBC_2023)
- PSIP1 (PC4 and SRSF1 interacting protein 1): loss of function, (9% of 22 samples, HARTWIG_WGS_GBC_2023)
- SMAD4 (SMAD family member 4): loss of function, (14% of 22 samples, HARTWIG_WGS_GBC_2023)
- TP53 (tumor protein p53): activating, (36% of 22 samples, HARTWIG_WGS_GBC_2023)

Parent terms: is a Cancer driver genes, all tumour types
